Organism: Schizosaccharomyces pombe
Source: PomBase single-locus phenotype annotations

Genes whose perturbation gives this phenotype (5):
- alp14 (microtubule polymerase alp14): alp14-1270 (unknown, Not assayed or wild type, microscopy) PMID:11432827
- alp4 (gamma tubulin complex GCP2 subunit Alp4): NLS-alp4-C(566-784) (fusion_or_chimera, Overexpression, microscopy) PMID:16611237
- bir1 (survivin Bir1): bir1+ (wild_type, Knockdown, microscopy) PMID:11861551
- cut8 (nuclear proteasome tethering factor Cut8): cut8-563 (amino_acid_mutation, Not assayed or wild type, microscopy) PMID:8065367
- rec12 (DNA topoisomerase type II (DSB-forming) Rec12/Spo11): rec12delta (deletion, microscopy) PMID:21920317

Further genes annotated to more specific terms (39):
acr1, alp13, alp7, ark1, ase1, asp1, cbf11, cdc25, chp1, cid12, clp1, csm1, cut1, cut7, dam1, dis1, dis3, klp2, klp5, klp6, klp9, kms2, mal3, mde4, mis19,
mis4, mis6, mzt1, ndc80, nsk1, pcp1, peg1, plo1, rad21, scn1, sid2, skp1, top2, wee1

Phenotype: abnormal mitotic spindle elongation
A spindle phenotype in which mitotic spindle elongation, i.e. the process of lengthening the distance between poles of the mitotic spindle, is abnormal.
Identifier: FYPO:0000131
Synonyms: abnormal mitotic spindle elongation during vegetative growth; abnormal spindle elongation during mitosis; spindle elongation defects
Parent terms: is a abnormal cellular process during vegetative growth; is a abnormal mitotic cell cycle process; part of abnormal mitosis
Child terms with annotated genes: delayed onset of mitotic spindle elongation (7); decreased rate of mitotic spindle elongation (16); abolished mitotic spindle elongation (18); arrested mitotic spindle elongation during anaphase B (2); premature mitotic spindle elongation (1); unstable mitotic spindle (18); increased rate of mitotic spindle elongation (6)
